Structure: ABaraa
Species: Caenorhabditis elegans
Database: Alliance of Genome Resources curated wild-type expression
Description: embryonic cell
Identifier: WBbt:0006031
Parent terms: is a embryonic cell

Genes expressed here (21):
- ceh-16 (Homeobox protein engrailed-like ceh-16): (Nematoda Life Stage, in situ reporter) PMID:15659483
- ceh-43 (Homeobox domain-containing protein;Homeobox protein ceh-43): (Nematoda Life Stage, in situ reporter) PMID:11747075
- cnd-1 (Neurogenic differentiation factor 1): (Nematoda Life Stage, in situ reporter) PMID:10976055; (Nematoda Life Stage, in situ reporter) PMID:18587405
- egl-18 (Putative transcription factor egl-18): (Nematoda Life Stage, in situ reporter) PMID:11532911
- elt-6 (Transcription factor elt-6): (Nematoda Life Stage, in situ reporter) PMID:11532911
- glp-1 (glp-1/Notch intracellular domain): (Nematoda Life Stage, immunohistochemistry) PMID:8168128
- inx-3 (Innexin-3): (Nematoda Life Stage, immunohistochemistry) PMID:12679112
- mes-3 (Polycomb protein mes-3): (Nematoda Life Stage, immunohistochemistry) PMID:11729149
- mrg-1 (Mortality factor related protein 1): (Nematoda Life Stage, immunohistochemistry) PMID:17215300
- nhr-2 (Nuclear hormone receptor family member nhr-2): (Nematoda Life Stage, immunohistochemistry) PMID:9133437; (Nematoda Life Stage, in situ reporter) PMID:9133437
- pes-1 (Forkhead box protein pes-1): (Nematoda Life Stage, in situ reporter) PMID:8162851
- plp-1 (Transcriptional activator plp-1): (Nematoda Life Stage, immunohistochemistry) PMID:19084000
- ref-1 (Regulator of fusion ref-1): (Nematoda Life Stage, in situ reporter) PMID:16376329
- scc-1 (Sister chromatid cohesion protein 1): (Nematoda Life Stage, immunohistochemistry) PMID:12808038
- sdz-33 (F-box associated domain-containing protein sdz-33): (Nematoda Life Stage, in situ reporter) PMID:15581881
- sdz-36 (SKN-1 Dependent Zygotic transcript): (Nematoda Life Stage, in situ reporter) PMID:15581881
- sdz-4 (F-box domain-containing protein): (Nematoda Life Stage, in situ reporter) PMID:15581881
- sun-1 (Sun domain-containing protein 1): (Nematoda Life Stage, immunohistochemistry) PMID:15100407
- tbx-37 (T-box protein 37): (Nematoda Life Stage, in situ reporter) PMID:15056620
- tbx-38 (T-box protein 38): (Nematoda Life Stage, immunohistochemistry) PMID:15056620; (Nematoda Life Stage, in situ reporter) PMID:15056620
- unc-40 (Netrin receptor unc-40): (Nematoda Life Stage, in situ reporter) PMID:8861903
